# WAY-304195

Organism: Homo sapiens
Source: Probes & Drugs

Targets (5):
- ALDH1A1 (aldehyde dehydrogenase 1 family member A1): biochemical pActivity 5.35
- AMPC: biochemical pActivity 5.25
- GFER (growth factor, augmenter of liver regeneration): biochemical pActivity 5.6
- KDM4E (lysine demethylase 4E): biochemical pActivity 4.45
- LMNA (lamin A/C): biochemical pActivity 4.9
